Sulfurimonas autotrophica DSM 16294: curated Gene Ontology annotations
Source: UniProt-GOA
Evidence codes: EXP inferred from experiment

homoserine O-acetyltransferase activity (molecular function, GO:0004414)
- metXA (Homoserine O-acetyltransferase): enables, EXP PMID:28581482
